Relations of Homo sapiens PITPNM3 in curated interaction databases, through Pathway Commons

PITPNM3 interacts with ALDH1B1 (IntAct/BioGRID) [PMID 30021884]; CCL18 (IntAct) [PMID 21481794]; CKAP5 (BioGRID) [PMID 33961781]; HNRNPC (IntAct/BioGRID) [PMID 30021884]; HNRNPH1 (BioGRID) [PMID 26760575]; NR3C1 (BioGRID) [PMID 31182584]; OSBPL3 (BioGRID) [PMID 33961781]; PTK2B (BioGRID/HPRD) [PMID 10022914]; RNF123 (BioGRID) [PMID 29676528]; TRIM67 (BioGRID) [PMID 36215168]; VAPA (IntAct/BioGRID) [PMID 26496610, 33961781]; VAPB (IntAct/BioGRID) [PMID 28514442, 33961781]; ZFPL1 (BioGRID) [PMID 33961781].